Set: PMC10243915-uxad037 Suppl Supplementary Table S1B-Table s3b.pdf-83-ZNF746 ZNF746
Species: Homo sapiens
Database: Enrichr library Rummagene transcription factors
Study: PMC10243915
Set type: gene sets mined from supplementary tables of open-access papers
Resource: https://rummagene.com/

Genes (36):
LCOR, RFESD, AK6, PPHLN1, SAXO6, ISG20, KLHL14, CDC37, FOXJ3, TNRC6C, FOXP4, DCK, CD72, NCBP2, GTF3C5, TRIM8, CBLL1, ABHD3, CUL4B, SRGN, LRRC43, FKTN, RIT1, PUS3, PRELID3B,
GPR18, RNASET2, CBLL2, DBN1, ACTN2, ZNF764, NCBP2L, CEP83, THBS1, NAA35, DDX41
